Organism: Homo sapiens
Source: Probes & Drugs

Targets (6):
- BTK (Bruton tyrosine kinase): inhibitor; biochemical pActivity 9.52; cellular pActivity 8.56
- CYP2C9 (cytochrome P450 family 2 subfamily C member 9): biochemical pActivity 5.28
- NFKB1 (nuclear factor kappa B subunit 1): biochemical pActivity 8.72
- NFKB2 (nuclear factor kappa B subunit 2): biochemical pActivity 8.72
- PLCG2 (phospholipase C gamma 2): cellular pActivity 8.92
- RELA (RELA proto-oncogene, NF-kB subunit): biochemical pActivity 8.72

Compound: BIIB129
